# meiotic cell cycle (GO:0051321)

Organism: Mus musculus
Source: miEAA, GO Annotations indirect mature

microRNAs (23):
mmu-miR-135a-5p, mmu-miR-129-5p, mmu-miR-467f, mmu-miR-301b-3p, mmu-miR-7078-3p, mmu-miR-669c-3p, mmu-miR-335-3p, mmu-miR-466f-3p, mmu-miR-9-5p, mmu-miR-324-3p, mmu-miR-136-5p, mmu-miR-15a-5p, mmu-miR-135b-5p, mmu-miR-15b-5p, mmu-miR-543-3p, mmu-miR-3064-3p, mmu-miR-340-5p, mmu-miR-24-3p, mmu-miR-181a-5p, mmu-miR-541-5p, mmu-miR-654-5p, mmu-miR-466q, mmu-miR-17-5p
